kinase regulator activity (GO:0019207)
Homo sapiens, miEAA, GO Annotations indirect mature

microRNAs (54):
- hsa-let-7c-5p
- hsa-miR-1182
- hsa-miR-124-3p
- hsa-miR-1250-3p
- hsa-miR-133a-3p
- hsa-miR-133b
- hsa-miR-153-5p
- hsa-miR-16-5p
- hsa-miR-181a-5p
- hsa-miR-181b-5p
- hsa-miR-181c-5p
- hsa-miR-181d-5p
- hsa-miR-193a-5p
- hsa-miR-19a-3p
- hsa-miR-19b-3p
- hsa-miR-26b-5p
- hsa-miR-30c-5p
- hsa-miR-335-3p
- hsa-miR-3658
- hsa-miR-374a-5p
- hsa-miR-374b-5p
- hsa-miR-382-5p
- hsa-miR-423-5p
- hsa-miR-4273
- hsa-miR-4524a-3p
- hsa-miR-4524b-3p
- hsa-miR-4677-5p
- hsa-miR-4775
- hsa-miR-495-5p
- hsa-miR-513a-3p
- hsa-miR-548ac
- hsa-miR-548ae-3p
- hsa-miR-548ah-3p
- hsa-miR-548aj-3p
- hsa-miR-548am-3p
- hsa-miR-548aq-3p
- hsa-miR-548bb-3p
- hsa-miR-548d-3p
- hsa-miR-548h-3p
- hsa-miR-548j-3p
- hsa-miR-548x-3p
- hsa-miR-548z
- hsa-miR-5696
- hsa-miR-579-3p
- hsa-miR-590-3p
- hsa-miR-6079
- hsa-miR-664b-3p
- hsa-miR-671-5p
- hsa-miR-6739-3p
- hsa-miR-6828-5p
- hsa-miR-7-5p
- hsa-miR-7156-5p
- hsa-miR-7856-5p
- hsa-miR-92a-3p
